glutathione catabolic process
Caenorhabditis elegans, Gene Ontology annotations

The chemical reactions and pathways resulting in the breakdown of glutathione, the tripeptide glutamylcysteinylglycine, which acts as a coenzyme for some enzymes and as an antioxidant in the protection of sulfhydryl groups in enzymes and other proteins.

Identifier: GO:0006751
Synonyms: glutathione breakdown; glutathione catabolism; glutathione degradation
Parent terms: is a glutathione metabolic process; is a modified amino acid catabolic process; is a sulfur compound catabolic process
Aspect: biological process
Evidence codes: IBA biological aspect of ancestor; IEA electronic annotation

Genes annotated directly (2):
- Y38F2AR.12 (5-oxoprolinase;Hydantoinase B/oxoprolinase domain-containing protein): involved in, IBA
- Y97E10AR.2 (Gamma-glutamyltransferase): involved in, IEA

Genes annotated directly: involved in, IEA; IBA (6):
C53D5.5 F22F7.7 H14N18.4 T03D8.6 T19H12.6 Y7A9A.1
